Organism: Mus musculus
Source: miEAA, GO Annotations indirect mature

microRNAs (2):
- mmu-miR-26a-5p
- mmu-miR-666-3p

microRNA set: positive regulation of secretion (GO:0051047)
